Gene set: Retrosplenial area, ventral part, layer 6a
Species: Mus musculus (genes given as human orthologs)
Database: Harmonizome dataset Allen Brain Atlas Adult Mouse Brain Tissue Gene Expression Profiles
Set type: tissue
Association: gene-tissue associations by differential expression of gene across tissues
Measurement: gene expression by in situ hybridization

High expression (376):
OPN1LW, MIA2, PI15, DNAH10, C20orf173, DDIAS, CARS1, ERICH3, LOC100129924, NYAP2, VTI1A, SATB1, NUDT17, OSBPL1A, ZBTB42, PPIL1, PYCR2, SI, ATP9B, TMEM200A, ALAS2, HELT, ABO, OR4N5, BLZF1,
H2BW2, PCDHGA6, ZNF175, MYO1E, ZSWIM5, TEX30, CHN1, WDHD1, SLC28A1, ZYG11A, DHX35, FAM227B, CYP2C8, PRAP1, MYORG, SHBG, ATAD2, NAF1, MMP8, MLLT3, RTKN, NAPB, ACY3, COL5A1, STRBP,
ABCB6, ROCK2, CCDC158, ATP6V0E2, NPNT, GZMH, SPACA9, TMEM151A, CDH1, MST1R, CAPN13, POLR2H, RAD23B, PAPOLB, SNX13, LEFTY2, CD34, ADAM2, RBPMS, ANTXR1, KAT14, MIEF2, SMYD5, PSMC2, RELL1,
SPATA31F1, CORT, MAMSTR, ZNF260, BSDC1, TCEANC, GML, TAS2R13, GALNT9, PDLIM1, ACYP1, SEPTIN7, SCAMP5, HS6ST3, LPCAT4, RRM2, RNF141, CREBBP, LOC101928761, SCAI, KIAA1217, C11orf68, SNW1, ALX4, KCNIP3,
TM9SF1, PEX16, TRPA1, PYGM, BRD9, TBC1D24, IGSF9B, ELP5, VPS13A, PRSS27, RNF186, FYB2, NLRP3, MYBL1, PPWD1, SLC60A1, GZF1, LDB2, NAT2, SRARP, KBTBD12, CASQ1, DNAJA3, NAT8, MYO5A,
PSMC3IP, CDCA3, SASH3, AQP2, SHISA5, FCN1, TANC2, SPEG, MTERF2, RWDD3, NLRP2, SLC38A5, USPL1, RAB11FIP4, GNL2, FHIP1B, ST6GALNAC2, KRT80, MRPS17, TAS2R16, KCNN4, GADD45A, DDX56, LIPG, DAPK3,
KLHDC3, ADNP2, RNF133, ADRA1A, IL6, S100A4, SCNN1A, RAI14, TMEM62, TBR1, KLHL27, ADRA1D, TPPP, ANG, PPP1R3F, SLC66A1, PPID, GPR176, POLL, SACK1F, TTK, HIVEP1, CCBE1, TBL1XR1, DIP2B,
CHRM3, BRK1, SDK2, CD84, SLC10A1, OBP2B, OXR1, SLC14A2, DYNC2I1, CDH11, OR4B1, PAK1, ABCD2, PSMD2, CLCN2, SLC19A3, HAPSTR1, C14orf93, TMEM132A, PRND, NLN, TRIM31, CNTN3, KLHL31, EIF4A1,
ANGPTL1, LAMC2, CLEC5A, AURKB, BTBD8, SNX25, RAVER1, SNAI3, IER5, NUDT19, IGFBP4, TMEM74, LRRC38, NR4A1, RASIP1, PLEKHS1, SNX2, GNG12, CHRNG, ITGA7, UNC5A, KBTBD4, ETV5, DKK3, INSL6,
CHRD, SS18L2, ZNF239, LYRM1, TMEM217, FSHR, AMBN, POLR2F, PRPF40B, OPLAH, GRAMD2A, TEX38, SSTR4, SLC34A2, SMIM19, CD3G, NFE2L1, PMEPA1, CLIP2, ACOT9, USF1, ZNF365, TRMT9B, FH, SYNGR1,
NTM, TRIM32, VAMP5, BTN2A2, AMIGO1, PCDHGB3, RFX6, PIM3, ZFP91, STARD7, GDPD4, ANKRD29, MRPL48, CDC25B, SLC26A4, TRAK2, HERC4, ARMH1, GPAT3, GADD45B, SPAM1, ELL2, SPRED3, TRIAP1, RXFP1,
LIN52, NDFIP2, CCDC43, AQP5, CSRNP3, SEL1L3, POLR2G, KCTD17, PLPP7, SULF2, RAB33A, GMPPB, SYK, OR13J1, DCTN2, ARAP2, BABAM2, TRIT1, CDH20, NTRK3, GNA12, CACNB4, ABHD17A, NUDT16L1, RAB6B,
SLA2, TXN2, C6orf163, CTRC, CTPS1, ACOT13, ZBTB16, UQCC4, PPIF, BNIP2, TTC9B, FANCI, BSN, LIMCH1, NHEJ1, LACTB2, HUNK, PRPF4, PFKP, OR2C1, FBXW7, FRY, SERINC2, PRICKLE1, CAD,
ADCY1, CARNMT1, UBE2B, ZNF593, DCLRE1C, DOC2A, EPOR, OR2B11, PTK2, ZNF326, PSMG2, ADGRA1, LRRC8B, DIO1, MIB2, CCN1, NDUFAF4, TBC1D30, TOPORS, PRDM11, LGALS2, TLE4, VPS35, ZMIZ2, PAK4,
CSN2, PIGC, PSD3, HKDC1, SLC61A1, TOX, CYB5R4, WNT10A, SLC8A1, ADAMTS8, HENMT1, HEATR3, PDE1A, DSG3, SRPK2, COP1, SERPINI1, DKKL1, SPRED2, AEBP2, ADGB, SELENOO, FAM117B, RAB39B, SPINK1,
KIF16B

Low expression (329):
APOBEC4 RAD9B RNF213 UGT1A4 LILRB4 TAS2R4 TAP1 DPY19L4 NOD2 ALDH16A1 GPX6 EPX PFN4 HECA SNX5 TMEM207 TNFSF13B ATP2C2 TSPEAR KCNH6 ARHGAP24 HIF3A PANX3 LRCH1 CEP68
SLC44A4 AIF1 IL1A CNOT6 ASB2 PEAR1 MKRN1 APOC2 KATNA1 MARVELD2 C12orf56 LEP CCDC78 SLC12A1 STEAP1 FGF2 NUP37 ZBBX TMEM101 MAD2L1 DTNA CLPTM1 ANKFN1 MUC20 PDSS2
USB1 TUBGCP4 CRB1 ADAMTS6 SDR9C7 CDH17 SDC2 TEX12 PRELP TNK1 GRIN3B PRR15 ABCG2 CLN3 IL24 MCEMP1 CD22 SCGB3A2 CPN1 CAMK2D MMS22L MYBBP1A PRMT6 ASF1B TMEM176A
TMEM120B ATAD2B CUL7 CPSF4L ZNF780A TMC6 MRPS5 SF3A1 ARL9 GPR82 LAMA1 CD96 ZFAND5 VIT TM7SF2 CATSPERB CCDC85A GAL CLPSL2 METTL22 CBFB PBXIP1 ABCA9 HORMAD1 STRA6
SLC13A1 CDA METAP1D MUC13 ZCCHC8 MORC2 ZBTB14 EPHX1 C1orf53 ARHGAP22 OR4C45 SLC67A2 FIMP1 CARD9 SLC41A3 COLEC12 ENTPD2 C5AR2 NKAIN2 CMTM7 VEGFD BTLA ERCC8 KARS1 GJA8
EFHC1 UGT1A3 PP2D1 TAS2R1 ZNF654 NGB LRRC43 SSUH2 BCAT2 FAIM CLVS2 LAPTM5 ABRACL CD19 SVOPL LRRC8E TTLL6 ADAMDEC1 LIG1 DMC1 LOC730159 GBP6 NEUROG2 ZDHHC12 DHX34
LGALS9B ABHD5 PLEKHD1 VPREB3 TMEM45A SLFNL1 NMUR1 KIFC1 CANT1 RNASE6 ADAM32 GNAT2 SYT9 OSGIN1 LDHD CNTD1 UPK3BL1 POU5F1 STK33 ITIH5 SLC10A2 NEK4 FASLG ID4 TTC12
SFRP2 SPAG1 FAAP20 C2orf68 MEGF11 CALB2 TMEM9 CYSLTR1 SOCS6 MEIG1 NPR1 CCNO BOLA1 ERP27 CCDC171 LGALS8 IRF1 DUSP13B NSUN5 TMEM219 FZR1 FOXO1 ZBED5 SLC35E4 RNPC3
ADAMTS19 DNAJB4 SRXN1 MORN2 E2F4 MYOM2 PARVA N4BP2 QNG1 GDF2 FGL2 CNDP1 TRIM26 CPA6 HAP1 CARD11 RAB44 PHOSPHO2 C20orf96 ANKRD16 EHD4 FBRS POU4F3 ING4 ROPN1L
CXCR5 GFUS ZNF786 PLSCR1 AMER1 SPAG16 HAUS8 MIP TTC29 KCNK13 BCL2L10 FCGRT FXYD3 SPP1 MATN1 GPRC5A HOMER3 AKAP14 CDC20 CAPZA3 TMX1 COX6B2 WFDC2 SUCLG2 CIDEB
RRAD RSRC1 DQX1 PRKCA SCGB3A1 CLDN5 C3 DOCK5 OR9Q1 LRRN4CL DHRS7 CACNG5 UPK1B GRXCR2 HORMAD2 TFB1M SLC25A32 ARID1A MAB21L2 PDS5B CCDC181 KANSL3 CAPNS1 DEPDC1B P2RX3
LRP5 POU2AF2 BMP2 GMIP INO80C OR11H6 PSMA8 CCNK OR10V1 PHKB STAT5B RPS13 GABRG1 CHRNA7 TRIM24 SPRY1 CHAD SLC39A9 NOX3 HIPK4 SYCE3 ZNF598 SMARCA2 CA3 DMBX1
FBXL4 GK SLC38A11 SERPINA5 CEP192 RMDN2 SLC6A14 STOML3 CFDP1 UBE2L3 KCNG2 IGFBP2 NRROS LIMK2 AP1M1 LRRN4 CEACAM20 LRPAP1 CCDC146 NSG1 TMC4 PAK2 RASSF7 GABRQ E2F7
MGME1 CARNS1 MNS1 TMEM140
